Organism: Saccharomyces cerevisiae S288C
Source: Saccharomyces Genome Database phenotype annotations

Genes whose perturbation gives this phenotype (83):
- ACS1 (acetate--CoA ligase 1): null, classical genetics, reduction in the number of cells able to undergo spore germination when cells are kept in SPM (starv PMID:38906101; reduction of function, classical genetics, reduction in the number of cells able to undergo spore germination when cells are kept in SPM (starv PMID:38906101
- ADE12 (adenylosuccinate synthase): unspecified, classical genetics PMID:9335580
- ARC15 (Arc15p): null, classical genetics, 11% spore viability PMID:10377407
- ARC19 (Arc19p): null, classical genetics, 52% spore viability PMID:10377407
- ARC35 (Arc35p): null, classical genetics, 2.5% spore viability PMID:10377407
- ARC40 (Arc40p): null, classical genetics, spores die as a single cell with a large bud PMID:10377407
- ARP2 (actin-related protein 2): null, classical genetics, 11% spore viability PMID:10377407
- ARP3 (actin-related protein 3): null, classical genetics, 16% spore viability PMID:10377407
- BCY1 (cAMP-dependent protein kinase regulatory subunit BCY1): null, classical genetics PMID:3037314
- BIR1 (survivin): null, classical genetics, more than 90% of spores fail to germinate; mutant spores initiate mitosis but die at the 2-5 cell st PMID:10468581
- CSM1 (Csm1p): null, homozygous diploid, systematic mutation set PMID:11470404
- CSM2 (Csm2p): null, homozygous diploid, systematic mutation set PMID:11470404; null, homozygous diploid PMID:25659377
- CSM3 (Csm3p): null, homozygous diploid, systematic mutation set PMID:11470404
- CSM4 (Csm4p): null, homozygous diploid, systematic mutation set PMID:11470404; null, classical genetics PMID:18818742; null, classical genetics PMID:18818741
- CST9 (SUMO ligase CST9): null, homozygous diploid PMID:19816584
- CTF19 (Ctf19p): null, homozygous diploid, systematic mutation set PMID:11470404
- DDC1 (Ddc1p): null, homozygous diploid PMID:17435220
- DMC1 (recombinase DMC1): null, classical genetics PMID:1581960
- ECO1 (Eco1p): conditional, classical genetics, permissive temperature (25°C), spore viability decreased from 96% in wt cells to 75% in the mutant PMID:20703090
- ERG6 (sterol 24-C-methyltransferase): null, homozygous diploid, systematic mutation set PMID:22384326
- EXO1 (Rad2 family nuclease EXO1): reduction of function, classical genetics PMID:32772095; null, homozygous diploid, modest decrease in spore viability (89.3%), that is further decreased (58.8%) in a fun30-Δ exo1-D173 PMID:39613969
- HFM1 (DNA helicase): null, homozygous diploid PMID:19816584; null, classical genetics, significant large reduction in spore viability from 97% in wt to 40% in the null mutant PMID:41851108; reduction of function, classical genetics, moderately impaired, though significant reduction, with spore viability of 87% in the mutant compare PMID:41851108
- HOP1 (Hop1p): reduction of function, classical genetics, spore viability is reduced to 74.8% compared to 96.1% in wt cells; increase in both 2:2 (live:dead)  PMID:38332377
- HPR1 (Hpr1p): null, homozygous diploid, 16.5% of tetrads had four viable spores, vs. 90% in WT PMID:22878416
- IME2 (protein kinase IME2): reduction of function, homozygous diploid PMID:25310241
- IML3 (Iml3p): null, heterozygous diploid PMID:15241623; null, homozygous diploid PMID:15241623
- IRR1 (cohesin subunit IRR1): reduction of function, classical genetics PMID:10028182; unspecified, classical genetics PMID:17229992
- MAD1 (coiled-coil domain-containing protein MAD1): null, classical genetics PMID:15951820
- MAD2 (spindle checkpoint protein MAD2): null, classical genetics PMID:15951820
- MAM1 (Mam1p): null, homozygous diploid, systematic mutation set PMID:11470404
- MEC1 (protein kinase MEC1): null, classical genetics PMID:18329363
- MEC3 (Mec3p): null, homozygous diploid PMID:17435220
- MEI4 (Mei4p): reduction of function, homozygous diploid PMID:2693205
- MEK1 (serine/threonine protein kinase MEK1): null, homozygous diploid PMID:1752435
- MLH1 (mismatch repair ATPase MLH1): null, classical genetics PMID:12529393
- MLH3 (mismatch repair protein MLH3): null, classical genetics PMID:12529393
- MPS3 (Mps3p): reduction of function, homozygous diploid, reduction in spore viability from 98% in wt cells to 89% in the mutant PMID:22017544
- MSH4 (MutS family protein MSH4): null, classical genetics, spore viability decreased to 56%; pattern of inviability indicative of meiosis I nondisjunction of h PMID:8001134; null, homozygous diploid, decrease in spore viability is less severe at 33 deg C PMID:19816584; null, classical genetics, gamete viability is reduced to 27% of that observed in wt cells, a reflection of meiotic perturbatio PMID:38906490
- MSH5 (MutS family protein MSH5): reduction of function, homozygous diploid PMID:7622037; null, classical genetics, spore viability decreased from 80.8% to 44.3% PMID:9374523; null, classical genetics, spore viability decreased from 80.8% to 49.3% PMID:9374523; 2 more
- NAT3 (peptide alpha-N-acetyltransferase complex B subunit NAT3): reduction of function, classical genetics PMID:4606119
- NDJ1 (Ndj1p): null, classical genetics PMID:17174924; null, classical genetics PMID:18818742; null, classical genetics PMID:18818741
- PAP2 (non-canonical poly(A) polymerase PAP2): null, homozygous diploid, systematic mutation set PMID:22384326
- PAT1 (deadenylation-dependent mRNA-decapping factor PAT1): null, classical genetics, spore viability is reduced to 62% compared to 99% in wt cells PMID:8972867
- PBP2 (telomere maintenance protein PBP2): null, homozygous diploid, systematic mutation set PMID:11470404
- PDS5 (sister chromatid cohesion factor PDS5): conditional, classical genetics, permissive temperature (21°C) PMID:15819623
- PHO92 (mRNA-binding phosphate metabolism regulator): null, homozygous diploid, elevated temperature (37°C), modest decrease in spore viability at elevated temperatures PMID:36422864
- POL2 (DNA polymerase epsilon catalytic subunit): reduction of function, classical genetics, spore viability reduced to 65% from 98% in wt PMID:2169349
- PSY3 (Psy3p): null, homozygous diploid PMID:25659377
- RAD17 (Rad17p): null, classical genetics PMID:17174924; null, homozygous diploid PMID:17435220
- RAD24 (Rad24p): null, classical genetics PMID:18329363
- RAD50 (MRX complex DNA-binding subunit): null, classical genetics PMID:1581960
- RAD51 (recombinase RAD51): reduction of function, homozygous diploid PMID:32652040
- RAD53 (serine/threonine/tyrosine protein kinase RAD53): reduction of function, classical genetics PMID:4606119
- RAD54 (DNA-dependent ATPase RAD54): reduction of function, classical genetics PMID:4606119
- RAD55 (putative DNA-dependent ATPase RAD55): reduction of function, classical genetics PMID:4606119
- RAD57 (putative DNA-dependent ATPase RAD57): reduction of function, classical genetics PMID:4606119
- RAD6 (E2 ubiquitin-conjugating protein RAD6): reduction of function, classical genetics, spore viability very low PMID:7007822
- REC102 (Rec102p): reduction of function, classical genetics PMID:2060778
- REC104 (Rec104p): reduction of function, classical genetics PMID:2060778
- REC107 (Rec107p): reduction of function, classical genetics PMID:2060778; null, classical genetics PMID:16814718
- REC114 (Rec114p): reduction of function, classical genetics PMID:2060778
- RPB9 (DNA-directed RNA polymerase II core subunit RPB9): null, classical genetics PMID:7800482
- SGS1 (ATP-dependent DNA helicase SGS1): null, classical genetics, defective in spore viability and post-germination growth PMID:14614820
- SHU1 (Shu1p): null, homozygous diploid PMID:25659377
- SHU2 (Shu2p): null, homozygous diploid PMID:25659377
- SLH1 (RNA helicase): null, homozygous diploid PMID:14992724
- SLK19 (Slk19p): null, homozygous diploid, 44% of spores are viable amongst the high proportion of dyads formed PMID:37530060
- SMC2 (condensin subunit SMC2): null, heterozygous diploid PMID:7698648
- SMK1 (mitogen-activated protein kinase SMK1): null, classical genetics, colony forming ability on rich medium is decreased to 55% when plated 1 day after transfer to sporul PMID:7958885
- SPO11 (DNA topoisomerase (ATP-hydrolyzing)): null, homozygous diploid, low spore viability PMID:9121560; null, classical genetics, gamete viability is reduced to 3% of that observed in wt cells, a reflection of meiotic perturbation PMID:38906490
- SPO13 (Spo13p): null, classical genetics PMID:17174924
- SPO16 (Spo16p): null, homozygous diploid, reduced temperature (23°C) PMID:18297071
- SPO22 (Spo22p): null, homozygous diploid, systematic mutation set PMID:11470404
- SRS2 (DNA helicase SRS2): null, homozygous diploid, 60% spore viability, 16% of tetrads have 4 viable spores PMID:1327956; null, homozygous diploid, spore viability is 37% of wild-type PMID:23770697; overexpression, homozygous diploid, spore viability is 27% of wild-type PMID:23770697
- TPS1 (alpha,alpha-trehalose-phosphate synthase (UDP-forming) TPS1): null, homozygous diploid, YPG media, store viability reduced from 98% to 69% PMID:31960994
- UBI4 (ubiquitin): null, classical genetics, rapid loss of spore viability PMID:3030556
- UME6 (DNA-binding transcriptional regulator UME6): null, heterozygous diploid, 33% reduction in colony-formation ability; Similar results seen in SK1 and W303 strain backgrounds PMID:21059190
- VAN1 (Van1p): null, classical genetics, decreased spore viability relative to wt; 35% vs 89% PMID:2137555
- VRG4 (GDP-mannose transporter): unspecified, classical genetics, decreased spore viability relative to wt; 35% vs 89% PMID:2137555
- YBL083C: null, homozygous diploid, systematic mutation set PMID:22384326
- YML012C-A: null, homozygous diploid, systematic mutation set PMID:22384326
- ZIP1 (Zip1p): null, classical genetics PMID:17174924; null, homozygous diploid, reduced temperature (23°C) PMID:18297071; null, homozygous diploid PMID:19816584
- ZIP2 (Zip2p): null, homozygous diploid PMID:19816584

Phenotype: spore germination: decreased
The production of viable cells arising from sexual spores.
